2'-deoxyadenosine deaminase activity
Xenopus tropicalis, Gene Ontology annotations

Catalysis of the reaction: 2'-deoxyadenosine + H+ + H2O = 2'-deoxyinosine + NH4+.

Identifier: GO:0046936
Synonyms: deoxyadenosine deaminase reaction
Parent terms: is a hydrolase activity, acting on carbon-nitrogen (but not peptide) bonds, in cyclic amidines; is a deaminase activity
Aspect: molecular function
Evidence codes: IEA electronic annotation

Genes annotated directly (1):
- ada (adenosine deaminase): enables, IEA
